Phenotype: resistance to lithium chloride and sodium dodecyl sulfate (part 3 of 4)
Species: Schizosaccharomyces pombe
Database: PomBase single-locus phenotype annotations
Description: An increased chemical resistance phenotype observed in the vegetative growth phase of the life cycle in which cells grow in the presence of higher concentrations of lithium chloride and sodium dodecyl sulfate than normal.
Identifier: FYPO:0009085
Synonyms: resistance to lithium chloride and SDS; resistance to lithium chloride and SDS during vegetative growth; resistance to lithium chloride and SDS in combination; resistance to lithium chloride and sodium dodecyl sulfate during vegetative growth; resistance to lithium chloride and sodium dodecyl sulfate in combination; resistant to lithium chloride and SDS
Parent terms: is a increased resistance to chemical during vegetative growth

Genes whose perturbation gives this phenotype, continued:
- erv2: erv2delta (deletion, cell growth assay) PMID:37787768
- eno101: eno101delta (deletion, cell growth assay) PMID:37787768
- pfd5: pfd5delta (deletion, cell growth assay) PMID:37787768
- wdr44: wdr44delta (deletion, cell growth assay) PMID:37787768
- SPOM_SPCC794.06: SPCC794.06delta (deletion, cell growth assay) PMID:37787768
- eme1 (Holliday junction resolvase subunit Eme1): eme1delta (deletion, cell growth assay) PMID:37787768
- mss116: mss116delta (deletion, cell growth assay) PMID:37787768
- lsb5 (protein lsb5): lsb5delta (deletion, cell growth assay) PMID:37787768
- cox9: cox9delta (deletion, cell growth assay) PMID:37787768
- cuf1: cuf1delta (deletion, cell growth assay) PMID:37787768
- SPOM_SPAC9G1.07: SPAC9G1.07delta (deletion, cell growth assay) PMID:37787768
- scp1: scp1delta (deletion, cell growth assay) PMID:37787768
- clr3: clr3delta (deletion, cell growth assay) PMID:37787768
- klp3: klp3delta (deletion, cell growth assay) PMID:37787768
- SPOM_SPCC550.08: SPCC550.08delta (deletion, cell growth assay) PMID:37787768
- SPOM_SPAC17A2.11 (uncharacterized protein): SPAC17A2.11delta (deletion, cell growth assay) PMID:37787768
- dsc1: dsc1delta (deletion, cell growth assay) PMID:37787768
- SPOM_SPBC14C8.11C: SPBC14C8.11cdelta (deletion, cell growth assay) PMID:37787768
- frp2: frp2delta (deletion, cell growth assay) PMID:37787768
- myp2: myp2delta (deletion, cell growth assay) PMID:37787768
- osh2: osh2delta (deletion, cell growth assay) PMID:37787768
- rps1702: rps1702delta (deletion, cell growth assay) PMID:37787768
- nce101: nce101delta (deletion, cell growth assay) PMID:37787768
- vps41: vps41delta (deletion, cell growth assay) PMID:37787768
- SPOM_SPAC9.06C: mta3delta (deletion, cell growth assay) PMID:37787768
- git1: git1delta (deletion, cell growth assay) PMID:37787768
- aim21: aim21delta (deletion, cell growth assay) PMID:37787768
- pos5: pos5delta (deletion, cell growth assay) PMID:37787768
- SPOM_SPAC1B1.02C: SPAC1B1.02cdelta (deletion, cell growth assay) PMID:37787768
- fmt1: fmt1delta (deletion, cell growth assay) PMID:37787768
- SPOM_SPAC12G12.16C: SPAC12G12.16cdelta (deletion, cell growth assay) PMID:37787768
- rho5: rho5delta (deletion, cell growth assay) PMID:37787768
- fpb26: fbp26delta (deletion, cell growth assay) PMID:37787768
- SPOM_SPCC584.16C: SPCC584.16cdelta (deletion, cell growth assay) PMID:37787768
- cam2: cam2delta (deletion, cell growth assay) PMID:37787768
- cmr2: cmr2delta (deletion, cell growth assay) PMID:37787768
- sod2: sod2delta (deletion, cell growth assay) PMID:37787768
- rad3: rad3delta (deletion, cell growth assay) PMID:37787768
- atp2: atp2delta (deletion, cell growth assay) PMID:37787768
- num1 (dynein-anchoring factor Num1): num1delta (deletion, cell growth assay) PMID:37787768
- hut1: hut1delta (deletion, cell growth assay) PMID:37787768
- cyc3: cyc3delta (deletion, cell growth assay) PMID:37787768
- ect1: ect1delta (deletion, cell growth assay) PMID:37787768
- yip11: yip11delta (deletion, cell growth assay) PMID:37787768
- ski2: ski2delta (deletion, cell growth assay) PMID:37787768
- coa6: coa6delta (deletion, cell growth assay) PMID:37787768
- cyc2: cyc2delta (deletion, cell growth assay) PMID:37787768
- hop1: hop1delta (deletion, cell growth assay) PMID:37787768
- ght5: ght5delta (deletion, cell growth assay) PMID:37787768
- SPOM_SPAC17A5.05C: SPAC17A5.05cdelta (deletion, cell growth assay) PMID:37787768
- ppk22: ppk22delta (deletion, cell growth assay) PMID:37787768
- rsc1: rsc1delta (deletion, cell growth assay) PMID:37787768
- rep2: rep2delta (deletion, cell growth assay) PMID:37787768
- ivn1 (aminophospholipid translocase regulatory protein Ivn1): ivn1delta (deletion, cell growth assay) PMID:37787768
- rps2302: rps2302delta (deletion, cell growth assay) PMID:37787768
- dcr1: dcr1delta (deletion, cell growth assay) PMID:37787768
- sgf73 (SAGA complex deubiquitinating submodule subunit Sgf73): sgf73delta (deletion, cell growth assay) PMID:37787768
- SPOM_SPCC757.05C: dug2delta (deletion, cell growth assay) PMID:37787768
- lcf2: lcf2delta (deletion, cell growth assay) PMID:37787768
- ape4: ape4delta (deletion, cell growth assay) PMID:37787768
- pdt1: pdt1delta (deletion, cell growth assay) PMID:37787768
- pan3: pan3delta (deletion, cell growth assay) PMID:37787768
- bud20 (zinc finger ribosome biogenesis protein): bud20delta (deletion, cell growth assay) PMID:37787768
- SPOM_SPBC685.08: SPBC685.08delta (deletion, cell growth assay) PMID:37787768
- SPOM_SPCC1739.08C: SPCC1739.08cdelta (deletion, cell growth assay) PMID:37787768
- ani1: ani1delta (deletion, cell growth assay) PMID:37787768
- acl2: acl2delta (deletion, cell growth assay) PMID:37787768
- dsc4: dsc4delta (deletion, cell growth assay) PMID:37787768
- izh3: izh3delta (deletion, cell growth assay) PMID:37787768
- sus1: sus1delta (deletion, cell growth assay) PMID:37787768
- lys4: lys4delta (deletion, cell growth assay) PMID:37787768
- dus2: dus2delta (deletion, cell growth assay) PMID:37787768
- cum1: cum1delta (deletion, cell growth assay) PMID:37787768
- sqs2: sqs2delta (deletion, cell growth assay) PMID:37787768
- glm1: glm1delta (deletion, cell growth assay) PMID:37787768
- nxt1: nxt1delta (deletion, cell growth assay) PMID:37787768
- SPOM_SPCC18B5.05C (phosphomethylpyrimidine kinase): SPCC18B5.05cdelta (deletion, cell growth assay) PMID:37787768
- bst1: bst1delta (deletion, cell growth assay) PMID:37787768
- hen1: hen1delta (deletion, cell growth assay) PMID:37787768
- rdl1: rdl1delta (deletion, cell growth assay) PMID:37787768
- spc2 (signal peptidase subunit Spc2): spc2delta (deletion, cell growth assay) PMID:37787768
- pre6 (proteasome core particle subunit alpha 4): pre6delta (deletion, cell growth assay) PMID:37787768
- bcs1: bcs1delta (deletion, cell growth assay) PMID:37787768
- SPOM_SPAC1039.08: soa1delta (deletion, cell growth assay) PMID:37787768
- pet117: pet117delta (deletion, cell growth assay) PMID:37787768
- dcc1: dcc1delta (deletion, cell growth assay) PMID:37787768
- ifs1: ifs1delta (deletion, cell growth assay) PMID:37787768
- rbd1: rbd1delta (deletion, cell growth assay) PMID:37787768
- nbs1: nbs1delta (deletion, cell growth assay) PMID:37787768
- mug165: mug165delta (deletion, cell growth assay) PMID:37787768
- lam2 (guanyl-nucleotide exchange factor Lam2): lam2delta (deletion, cell growth assay) PMID:37787768
- ale1: ale1delta (deletion, cell growth assay) PMID:37787768
- rpl3002: rpl3002delta (deletion, cell growth assay) PMID:37787768
- qcr9: qcr9delta (deletion, cell growth assay) PMID:37787768
- pek1: pek1delta (deletion, cell growth assay) PMID:37787768
- nup37: nup37delta (deletion, cell growth assay) PMID:37787768
- cbp1: cbp1delta (deletion, cell growth assay) PMID:37787768
- SPOM_SPAC1805.14: SPAC1805.14delta (deletion, cell growth assay) PMID:37787768
- rps101: rps101delta (deletion, cell growth assay) PMID:37787768
- eno102: eno102delta (deletion, cell growth assay) PMID:37787768
- mik1: mik1delta (deletion, cell growth assay) PMID:37787768
- cbm1: cbm1delta (deletion, cell growth assay) PMID:37787768
- rps901: rps901delta (deletion, cell growth assay) PMID:37787768
- apl2: apl2delta (deletion, cell growth assay) PMID:37787768
- SPOM_SPBC18E5.09C: SPBC18E5.09cdelta (deletion, cell growth assay) PMID:37787768
- rpm1: rpm1delta (deletion, cell growth assay) PMID:37787768
- mrpl1: mrpl1delta (deletion, cell growth assay) PMID:37787768
- pex14: pex14delta (deletion, cell growth assay) PMID:37787768
- cox17: cox17delta (deletion, cell growth assay) PMID:37787768
- srk1: srk1delta (deletion, cell growth assay) PMID:37787768
- uap1: uap1delta (deletion, cell growth assay) PMID:37787768
- trm141: trm141delta (deletion, cell growth assay) PMID:37787768
- ysp2: ysp2delta (deletion, cell growth assay) PMID:37787768
- rec14: rec14delta (deletion, cell growth assay) PMID:37787768
- omh5: omh5delta (deletion, cell growth assay) PMID:37787768
- rpl3402: rpl3402delta (deletion, cell growth assay) PMID:37787768
- cbp3 (ubiquinol cytochrome-c reductase assembly protein Cbp3): cbp3delta (deletion, cell growth assay) PMID:37787768
- nsk1: nsk1delta (deletion, cell growth assay) PMID:37787768
- klp6: klp6delta (deletion, cell growth assay) PMID:37787768
- rsa1: rsa1delta (deletion, cell growth assay) PMID:37787768
- mvp1: mvp1delta (deletion, cell growth assay) PMID:37787768
- clr2: clr2delta (deletion, cell growth assay) PMID:37787768
- rsa3: rsa3delta (deletion, cell growth assay) PMID:37787768
- cho2: cho2delta (deletion, cell growth assay) PMID:37787768
- rnc1: rnc1delta (deletion, cell growth assay) PMID:37787768
- rit1: rit1delta (deletion, cell growth assay) PMID:37787768
- rox3 (mediator complex subunit Med19): rox3delta (deletion, cell growth assay) PMID:37787768
- sre2: sre2delta (deletion, cell growth assay) PMID:37787768
- mep33 (translation machinery associated protein Mep33): mep33delta (deletion, cell growth assay) PMID:37787768
- SPOM_SPAC56E4.07 (N-acetyltransferase): SPAC56E4.07delta (deletion, cell growth assay) PMID:37787768
- rpl3801: rpl3801delta (deletion, cell growth assay) PMID:37787768
- eif21: eif21delta (deletion, cell growth assay) PMID:37787768
- coa5 (cytochrome c oxidase assembly protein Coa5): coa5delta (deletion, cell growth assay) PMID:37787768
- wis4: wis4delta (deletion, cell growth assay) PMID:37787768
- zip1: zip1delta (deletion, cell growth assay) PMID:37787768
- aga1: aga1delta (deletion, cell growth assay) PMID:37787768
- pan2 (poly(A)-specific ribonuclease complex subunit Pan2): pan2delta (deletion, cell growth assay) PMID:37787768
- tam6: dmo2delta (deletion, cell growth assay) PMID:37787768
- atp4: atp4delta (deletion, cell growth assay) PMID:37787768
- mug14: mug14delta (deletion, cell growth assay) PMID:37787768
- pso2: pso2delta (deletion, cell growth assay) PMID:37787768
- swc2: swc2delta (deletion, cell growth assay) PMID:37787768
- SPOM_SPAC922.03: SPAC922.03delta (deletion, cell growth assay) PMID:37787768
- tpr1: tpr1delta (deletion, cell growth assay) PMID:37787768
- rps2201: rps2201delta (deletion, cell growth assay) PMID:37787768
- mug123: mug123delta (deletion, cell growth assay) PMID:37787768
- hem2: hem2delta (deletion, cell growth assay) PMID:37787768
- rec25 (meiotic recombination protein Rec25): rec25delta (deletion, cell growth assay) PMID:37787768
- SPOM_SPBC32H8.01C: vfa1delta (deletion, cell growth assay) PMID:37787768
- vtc2: vtc2delta (deletion, cell growth assay) PMID:37787768
- mpa1: mpa1delta (deletion, cell growth assay) PMID:37787768
- kri1: kri1delta (deletion, cell growth assay) PMID:37787768
- car2: car2delta (deletion, cell growth assay) PMID:37787768
- agp3: agp3delta (deletion, cell growth assay) PMID:37787768
- llp1: llp1delta (deletion, cell growth assay) PMID:37787768
- SPOM_SPBC1861.05 (carbohydrate kinase): SPBC1861.05delta (deletion, cell growth assay) PMID:37787768
- dhm2: dhm2delta (deletion, cell growth assay) PMID:37787768
- prz1: prz1delta (deletion, cell growth assay) PMID:37787768
- SPOM_SPBC530.15C (spermidine family transporter): shp2delta (deletion, cell growth assay) PMID:37787768
- SPOM_SPBC3B8.08: SPBC3B8.08delta (deletion, cell growth assay) PMID:37787768
- mnl1: mnl1delta (deletion, cell growth assay) PMID:37787768
- gap1: gap1delta (deletion, cell growth assay) PMID:37787768
- SPOM_SPCC24B10.03: SPCC24B10.03delta (deletion, cell growth assay) PMID:37787768
- cpc2 (40S ribosomal protein RACK1): cpc2delta (deletion, cell growth assay) PMID:37787768
- sep1: sep1delta (deletion, cell growth assay) PMID:37787768
- rps1202: rps1202delta (deletion, cell growth assay) PMID:37787768
- apq12: apq12delta (deletion, cell growth assay) PMID:37787768
- mms19 (TFIIH regulator Mms19): mms19delta (deletion, cell growth assay) PMID:37787768
- SPOM_SPCC737.05: SPCC737.05delta (deletion, cell growth assay) PMID:37787768
- cdb4: cdb4delta (deletion, cell growth assay) PMID:37787768
- SPOM_SPBC32F12.07C: SPBC32F12.07cdelta (deletion, cell growth assay) PMID:37787768
- sgo2: sgo2delta (deletion, cell growth assay) PMID:37787768
- sla1 (La-motif domain-containing protein): sla1delta (deletion, cell growth assay) PMID:37787768
- guf1: guf1delta (deletion, cell growth assay) PMID:37787768
- vps901 (guanine nucleotide exchange factor Vps901): vps901delta (deletion, cell growth assay) PMID:37787768
- set10: set10delta (deletion, cell growth assay) PMID:37787768
- rps2802: rps2802delta (deletion, cell growth assay) PMID:37787768
- rdh54: rdh54delta (deletion, cell growth assay) PMID:37787768
- exo70: exo70delta (deletion, cell growth assay) PMID:37787768
- SPOM_SPCC306.07C: SPCC306.07cdelta (deletion, cell growth assay) PMID:37787768
- vsb1: vsb1delta (deletion, cell growth assay) PMID:37787768
- dph2: dph2delta (deletion, cell growth assay) PMID:37787768
- mss1: mss1delta (deletion, cell growth assay) PMID:37787768
- pdc2: pdc2delta (deletion, cell growth assay) PMID:37787768
- svf1: svf1delta (deletion, cell growth assay) PMID:37787768
- sdh2: sdh2delta (deletion, cell growth assay) PMID:37787768
- arp8: arp8delta (deletion, cell growth assay) PMID:37787768
- SPOM_SPAC11D3.02C: SPAC11D3.02cdelta (deletion, cell growth assay) PMID:37787768
- myo52: myo52delta (deletion, cell growth assay) PMID:37787768
- ase1: ase1delta (deletion, cell growth assay) PMID:37787768
- uvi31: uvi31delta (deletion, cell growth assay) PMID:37787768
- sol1: sol1delta (deletion, cell growth assay) PMID:37787768
- tfb6: tfb6delta (deletion, cell growth assay) PMID:37787768
- pmk1: pmk1delta (deletion, cell growth assay) PMID:37787768
- SPOM_SPAC22F8.03C: SPAC22F8.03cdelta (deletion, cell growth assay) PMID:37787768
- mug178: mug178delta (deletion, cell growth assay) PMID:37787768
- dph4: dph4delta (deletion, cell growth assay) PMID:37787768
- arg6: arg6delta (deletion, cell growth assay) PMID:37787768
- ppr8: ppr8delta (deletion, cell growth assay) PMID:37787768
- SPOM_SPCC1620.12C: SPCC1620.12cdelta (deletion, cell growth assay) PMID:37787768
- pma2: pma2delta (deletion, cell growth assay) PMID:37787768
- meu10: meu10delta (deletion, cell growth assay) PMID:37787768
- pac4: pac4delta (deletion, cell growth assay) PMID:37787768
- apm3: apm3delta (deletion, cell growth assay) PMID:37787768
- cti1: cti1delta (deletion, cell growth assay) PMID:37787768
- rpa12: rpa12delta (deletion, cell growth assay) PMID:37787768
- met11 (methylenetetrahydrofolate reductase Met11): met11delta (deletion, cell growth assay) PMID:37787768
- fnp1: fnp1delta (deletion, cell growth assay) PMID:37787768
- srp40: srp40delta (deletion, cell growth assay) PMID:37787768
- mhf1: mhf1delta (deletion, cell growth assay) PMID:37787768
- toc1: toc1delta (deletion, cell growth assay) PMID:37787768
- mas5: mas5delta (deletion, cell growth assay) PMID:37787768
- SPOM_SPBC16G5.17: SPBC16G5.17delta (deletion, cell growth assay) PMID:37787768
- SPOM_SPAC27F1.10: SPAC27F1.10delta (deletion, cell growth assay) PMID:37787768
- SPOM_SPAC694.04C: myg1delta (deletion, cell growth assay) PMID:37787768
- hrd302: hrd302delta (deletion, cell growth assay) PMID:37787768
- pro1: pro1delta (deletion, cell growth assay) PMID:37787768
- rga3: rga3delta (deletion, cell growth assay) PMID:37787768
- caf5 (plasma membrane spermine family transmembrane transporter Caf5): caf5delta (deletion, cell growth assay) PMID:37787768
- rbk1: rbk1delta (deletion, cell growth assay) PMID:37787768
- SPOM_SPAC4A8.06C: SPAC4A8.06cdelta (deletion, cell growth assay) PMID:37787768
- png3 (protein Png3): png3delta (deletion, cell growth assay) PMID:37787768
- med13: med13delta (deletion, cell growth assay) PMID:37787768
- kap114: kap114delta (deletion, cell growth assay) PMID:37787768
- puf4: puf4delta (deletion, cell growth assay) PMID:37787768
- ubp6: ubp6delta (deletion, cell growth assay) PMID:37787768
- ctu1: ctu1delta (deletion, cell growth assay) PMID:37787768
- ubi2: ubi2delta (deletion, cell growth assay) PMID:37787768
- bun107: bun107delta (deletion, cell growth assay) PMID:37787768
- nab2: nab2delta (deletion, cell growth assay) PMID:37787768
- his7 (phosphoribosyl-AMP cyclohydrolase/phosphoribosyl-ATP pyrophosphohydrolase His7): his7delta (deletion, cell growth assay) PMID:37787768
- mam301: mam301delta (deletion, cell growth assay) PMID:37787768
- knk1: knk1delta (deletion, cell growth assay) PMID:37787768
- gdh2: gdh2delta (deletion, cell growth assay) PMID:37787768
- SPOM_SPCC553.12C: SPCC553.12cdelta (deletion, cell growth assay) PMID:37787768
- nas2: nas2delta (deletion, cell growth assay) PMID:37787768
- rps2801: rps2801delta (deletion, cell growth assay) PMID:37787768
- rqc1: rqc1delta (deletion, cell growth assay) PMID:37787768
- ath1: ath1delta (deletion, cell growth assay) PMID:37787768
- rex4: rex4delta (deletion, cell growth assay) PMID:37787768
- rpl702: rpl702delta (deletion, cell growth assay) PMID:37787768
- adn3: adn3delta (deletion, cell growth assay) PMID:37787768
- vac8: vac8delta (deletion, cell growth assay) PMID:37787768
- ctr6: ctr6delta (deletion, cell growth assay) PMID:37787768
- mmd1: mmd1delta (deletion, cell growth assay) PMID:37787768
- tsf1: tsf1delta (deletion, cell growth assay) PMID:37787768
- cwh43: cwh43delta (deletion, cell growth assay) PMID:37787768
- wtf13: wtf13delta (deletion, cell growth assay) PMID:37787768
- nop52: nop52delta (deletion, cell growth assay) PMID:37787768
- rtf2: rtf2delta (deletion, cell growth assay) PMID:37787768
- rps3001: rps3001delta (deletion, cell growth assay) PMID:37787768
- pho842: pho842delta (deletion, cell growth assay) PMID:37787768
- rps2401: rps2401delta (deletion, cell growth assay) PMID:37787768
- spp27: spp27delta (deletion, cell growth assay) PMID:37787768
- snf5: snf5delta (deletion, cell growth assay) PMID:37787768
- sls1: sls1delta (deletion, cell growth assay) PMID:37787768
- sds23: sds23delta (deletion, cell growth assay) PMID:37787768
- vps24: vps24delta (deletion, cell growth assay) PMID:37787768
- ent3: ent3delta (deletion, cell growth assay) PMID:37787768
- dsc3 (protein dsc3): dsc3delta (deletion, cell growth assay) PMID:37787768
- ddb1: ddb1delta (deletion, cell growth assay) PMID:37787768
- SPOM_SPAC8E11.06: SPAC8E11.06delta (deletion, cell growth assay) PMID:37787768
- swd22: swd22delta (deletion, cell growth assay) PMID:37787768
- acb1 (acyl-coenzyme A binding protein): acb1delta (deletion, cell growth assay) PMID:37787768
- nro1: nro1delta (deletion, cell growth assay) PMID:37787768
- ngl1: ngl1delta (deletion, cell growth assay) PMID:37787768
- atp16: atp16delta (deletion, cell growth assay) PMID:37787768
- atx1: atx1delta (deletion, cell growth assay) PMID:37787768
- akr7: akr7delta (deletion, cell growth assay) PMID:37787768
- mal3: mal3delta (deletion, cell growth assay) PMID:37787768
- SPOM_SPAC8E11.05C: laa2delta (deletion, cell growth assay) PMID:37787768
- ssb3: ssb3delta (deletion, cell growth assay) PMID:37787768
- prm1: prm1delta (deletion, cell growth assay) PMID:37787768
- dhx29: dhx29delta (deletion, cell growth assay) PMID:37787768
- rik1: rik1delta (deletion, cell growth assay) PMID:37787768
- psk1: psk1delta (deletion, cell growth assay) PMID:37787768
- rpl26: rpl26delta (deletion, cell growth assay) PMID:37787768
- SPOM_SPBC365.16: SPBC365.16delta (deletion, cell growth assay) PMID:37787768
- fzr2: fzr2delta (deletion, cell growth assay) PMID:37787768
- snd1: snd1delta (deletion, cell growth assay) PMID:37787768
- irc3 (ATP-dependent DNA helicase Irc3): irc3delta (deletion, cell growth assay) PMID:37787768
- SPOM_SPCC297.05: SPCC297.05delta (deletion, cell growth assay) PMID:37787768
- mug125: mug125delta (deletion, cell growth assay) PMID:37787768
- rpl2301: rpl2301delta (deletion, cell growth assay) PMID:37787768
- SPOM_SPCPB1C11.03: SPCPB1C11.03delta (deletion, cell growth assay) PMID:37787768
- cox24: cox24delta (deletion, cell growth assay) PMID:37787768
- SPOM_SPAC30D11.02C: SPAC30D11.02cdelta (deletion, cell growth assay) PMID:37787768
- pabp (major poly(A) binding protein Pabp/Pab1): pabpdelta (deletion, cell growth assay) PMID:37787768
- btf3 (nascent polypeptide-associated complex beta subunit): btf3delta (deletion, cell growth assay) PMID:37787768
- ssd1: ssd1delta (deletion, cell growth assay) PMID:37787768
- rdl2: rdl2delta (deletion, cell growth assay) PMID:37787768
- sec74: sec74delta (deletion, cell growth assay) PMID:37787768
- SPOM_SPBP23A10.17: SPBP23A10.17delta (deletion, cell growth assay) PMID:37787768
- laf1: laf1delta (deletion, cell growth assay) PMID:37787768
- rps402: rps402delta (deletion, cell growth assay) PMID:37787768
- atg44: atg44delta (deletion, cell growth assay) PMID:37787768
- tma23: tma23delta (deletion, cell growth assay) PMID:37787768
- arb1: arb1delta (deletion, cell growth assay) PMID:37787768
- atp12: atp12delta (deletion, cell growth assay) PMID:37787768
- elp2: elp2delta (deletion, cell growth assay) PMID:37787768
- coq4 (ubiquinone biosynthesis protein Coq4): coq4delta (deletion, cell growth assay) PMID:37787768
- SPOM_SPAC23H3.04: SPAC23H3.04delta (deletion, cell growth assay) PMID:37787768
- SPOM_SPBP23A10.11C: SPBP23A10.11cdelta (deletion, cell growth assay) PMID:37787768
- ucp8: ucp8delta (deletion, cell growth assay) PMID:37787768
- atf1: atf1delta (deletion, cell growth assay) PMID:37787768
- dca7: dca7delta (deletion, cell growth assay) PMID:37787768
- ofd1: ofd1delta (deletion, cell growth assay) PMID:37787768
- agl1: agl1delta (deletion, cell growth assay) PMID:37787768
- rps1701: rps1701delta (deletion, cell growth assay) PMID:37787768
- SPOM_SPBC215.11C: SPBC215.11cdelta (deletion, cell growth assay) PMID:37787768
- rod1: rod1delta (deletion, cell growth assay) PMID:37787768
- alm1 (nucleoporin Alm1): alm1delta (deletion, cell growth assay) PMID:37787768
- moe1: moe1delta (deletion, cell growth assay) PMID:37787768
- SPOM_SPAC26A3.11: SPAC26A3.11delta (deletion, cell growth assay) PMID:37787768
- mug98: mug98delta (deletion, cell growth assay) PMID:37787768
- rpl1801: rpl1801delta (deletion, cell growth assay) PMID:37787768
- SPOM_SPBPB7E8.02: SPBPB7E8.02delta (deletion, cell growth assay) PMID:37787768
- mme1: mme1delta (deletion, cell growth assay) PMID:37787768
- hac1: hac1delta (deletion, cell growth assay) PMID:37787768
- cay1: cay1delta (deletion, cell growth assay) PMID:37787768
- vps35: vps35delta (deletion, cell growth assay) PMID:37787768
- SPOM_SPBC1778.07: SPBC1778.07delta (deletion, cell growth assay) PMID:37787768
- hom6: hom6delta (deletion, cell growth assay) PMID:37787768
- pth2: pth2delta (deletion, cell growth assay) PMID:37787768
- git5: git5delta (deletion, cell growth assay) PMID:37787768
- bgs4: bgs4delta (deletion, cell growth assay) PMID:37787768
- pog1: pog1delta (deletion, cell growth assay) PMID:37787768
- gon7: gon7delta (deletion, cell growth assay) PMID:37787768
- mug170 (arrestin family membrane adaptor Mug170): mug170delta (deletion, cell growth assay) PMID:37787768
- irc6: irc6delta (deletion, cell growth assay) PMID:37787768
- spc1: spc1delta (deletion, cell growth assay) PMID:37787768
- mgs1: mgs1delta (deletion, cell growth assay) PMID:37787768
- exo1: exo1delta (deletion, cell growth assay) PMID:37787768
- rpp103: rpp103delta (deletion, cell growth assay) PMID:37787768
- lys3: lys3delta (deletion, cell growth assay) PMID:37787768
- mrh5: mrh5delta (deletion, cell growth assay) PMID:37787768
- mso1: mso1delta (deletion, cell growth assay) PMID:37787768
- yox1 (MBF complex corepressor Yox1): yox1delta (deletion, cell growth assay) PMID:37787768
- SPOM_SPAC11D3.10: SPAC11D3.10delta (deletion, cell growth assay) PMID:37787768
- jmj4: jmj4delta (deletion, cell growth assay) PMID:37787768
- meu25: meu25delta (deletion, cell growth assay) PMID:37787768
- cox7: cox7delta (deletion, cell growth assay) PMID:37787768
- cap1: cap1delta (deletion, cell growth assay) PMID:37787768
- mga2: mga2delta (deletion, cell growth assay) PMID:37787768
- alg12: alg12delta (deletion, cell growth assay) PMID:37787768
- gsk31: gsk31delta (deletion, cell growth assay) PMID:37787768
- pet801: pet801delta (deletion, cell growth assay) PMID:37787768
- rpl2802: rpl2802delta (deletion, cell growth assay) PMID:37787768
- sgf29: sgf29delta (deletion, cell growth assay) PMID:37787768
- yak3: yak3delta (deletion, cell growth assay) PMID:37787768
- SPOM_SPAC824.09C: age1delta (deletion, cell growth assay) PMID:37787768
- bbc1: bbc1delta (deletion, cell growth assay) PMID:37787768
- snt2: snt2delta (deletion, cell growth assay) PMID:37787768
- coa2: coa2delta (deletion, cell growth assay) PMID:37787768
- med6: med6delta (deletion, cell growth assay) PMID:37787768
- SPOM_SPAC9.07C: SPAC9.07cdelta (deletion, cell growth assay) PMID:37787768
- SPOM_SPAC26H5.09C: SPAC26H5.09cdelta (deletion, cell growth assay) PMID:37787768
- psd3: psd3delta (deletion, cell growth assay) PMID:37787768
- rrp17: rrp17delta (deletion, cell growth assay) PMID:37787768
- SPOM_SPAC27D7.11C: SPAC27D7.11cdelta (deletion, cell growth assay) PMID:37787768
